Set: Nodular melanoma
Species: Homo sapiens
Database: Enrichr library Rare Diseases AutoRIF Gene Lists
Set type: genes associated with a disease
Resource: https://amp.pharm.mssm.edu/geneshot/

Genes (285):
ALK, NPY, TTC4, IL1B, EPHA2, FXYD5, IL10, LAT, MC1R, LCT, IL18, NTRK2, CXCL1, RET, CD86, CDC42, HGF, PDGFRB, EGFR, POMC, EWSR1, GNA11, ATF1, CDC7, VDR,
CD68, GSTM1, CEACAM5, LGALS3, SPARC, PIP, WNT5A, MCC, DPP4, VEGFA, PDPN, KRAS, BOK, PDCD1, CLC, MVD, L1CAM, NME1, SOX2, ALDH7A1, CALB2, VIP, PGF, VEGFC, TERT,
BECN1, GSTP1, MYB, MIA, TRPM1, C4B, WT1, PTGS2, GPI, C2, CDKN2A, CDKN1A, CTNNB1, ABCB5, CFLAR, GLI1, C3, DAO, LIF, SKP2, PALM, MAGEA1, TSC2, TFAP2C, ANK3,
UTS2R, CYP27B1, REN, CAP2, DDR2, HMOX1, LYVE1, ALCAM, GK, HYAL2, MT3, CPE, CCND1, BAD, LUM, POLE, AGO2, NTRK3, BCR, CD80, AMACR, CD83, CD40, FZD5, KIR2DL3,
SP1, BRCA2, PIWIL3, CD44, TRIM63, NES, ITCH, MMP14, FOXP3, XPA, MLANA, MLH1, STS, DIS3, MDM4, CIP2A, PROM1, KARS1, MSH2, CXCR4, TNF, HLA-A, KEAP1, OCM, CEL,
CD99, FAS, HAS2, HAS1, NFE2L2, RPS6KA1, BAP1, RAC1, BRAF, LYN, GALT, APC, CCND3, SEC23IP, NRAS, THBS1, SF3B1, FASLG, MOS, POR, FGFR4, RBP2, USO1, MIB1, MSH6,
HLA-C, MMP15, PAM, IRF1, FRY, SOX10, MTOR, IRF2, NODAL, GAGE2A, FGF2, PLA2G6, HLA-F, ID1, CARD8, TFAP2A, ROS1, MITF, MIF, IRF4, FOXP1, MMP9, PIGF, MMP16, PTEN,
RBM3, GEM, BAK1, EGF, STK11, ZEB1, PDGFRA, HRAS, ICAM1, GSTT1, NOTCH4, CXCR2, CCS, CASP6, AKT1, HIF1A, GALNT7, MCM4, NLRP1, CD79A, INSM1, CAD, MMP13, ARMC10, CASP3,
RECK, RPE, INHA, GOLPH3, STH, SCT, ACTA2, BLM, EYA4, NCAM1, NLRP3, PIK3CA, TYR, NGF, CRH, MYC, MMUT, DMBT1, KIR2DL1, CDKN1B, DSG1, S100B, HLA-B, MKI67, CARS1,
C4A, DCN, MAL, PRAME, TLE5, AFP, STAR, GRP, PLK1, G3BP2, MSN, GNAQ, CD1A, CSF3R, KIT, TBP, HLA-G, F10, MDM2, CD4, CIC, HLA-E, FES, HLA-DRB1, PCNA,
CD34, BAX, LARS1, TRAF2, TP53, HEBP1, CEP43, CASP8, IDE, KY, CDK4, GAN, MTAP, MYOD1, ZNF668, S100A4, DSG3, NMS, TPM3, KDM5A, CD14, SPN, FADD, RREB1, RHO,
GAGE1, GFAP, CYP24A1, TIAM1, ATM, SLN, DMD, NTRK1, ARHGEF1, BCL2L1
